Gene list: Congenital hypothyroidism
Species: Homo sapiens
Database: Enrichr library Rare Diseases AutoRIF ARCHS4 Predictions
Set type: genes associated with a disease
Resource: https://amp.pharm.mssm.edu/geneshot/

Genes (200):
ABL1, ACADVL, ACIN1, ADIPOR2, ADM2, AGPAT3, AKT1, AKT1S1, AKT2, ALDH4A1, ANAPC2, AP1B1, AP3D1, APH1A, ARF3, ARHGEF10L, ARHGEF11, ARHGEF16, ATN1, ATP13A4, ATP1A1, ATRN, ATXN2L, BAG6, BSG,
BTBD2, C16orf89, C4A, C4B, CABIN1, CAPNS1, CD81, CDC42BPB, CDC50B, CDH1, CENPB, CEP170B, CERS2, CFB, CGN, CHERP, CIC, CLCN7, CLPTM1, CLUH, CMTM4, COL18A1, COL9A3, CTD-2182N23.1, CTNND1,
DAB2IP, DGCR2, DIO1, DNM2, DVL3, EIF4G1, EPAS1, EPHX1, EPS8L2, ERF, FBRS, FBXL19, FCGBP, FOXE1, FURIN, GAA, GAK, GALNT18, GANAB, GNA11, GNB2, GPR107, GPX3, GRINA, GTF3C1,
HGD, HIRA, HTT, INF2, INPP5J, INPPL1, INTS1, ISM1, IYD, KCNJ16, KCNQ1, KDM5C, KIAA1671, KIAA2013, KIFC3, LAMP1, LRP10, LRP5, LSR, MAOA, MED25, MEPCE, MGAT4B, MINK1, MLEC,
MMP15, MOGS, MYH14, MYO1D, NAGLU, NCOR2, NDST1, NELFB, NEURL4, NFE2L1, NHSL3, NOP9, NUCB1, NUMA1, OGDHL, P4HB, PAX8, PC, PCK2, PCNX3, PCYT2, PDXK, PGAP6, PHRF1, PLEKHM2,
PLXNB1, PLXNB2, PNPLA6, POR, PPP1R12C, PPP6R1, PPP6R2, PRKCSH, PRR12, PRRC2A, PTPA, PTPN23, RAP1GAP, REPIN1, REXO1, RNF40, RP11-958N24.1, RRBP1, RUSF1, RXRA, SBF1, SCAF1, SCRIB, SDF4, SEC16A,
SEC61A1, SELENON, SERPINA1, SLC12A4, SLC12A7, SLC25A29, SLC26A4, SLC26A7, SLC27A4, SLC38A10, SLC39A14, SLC39A7, SLC4A2, SLC5A5, SMG5, SMOC2, SNX33, SRCAP, STRN4, SUPT6H, SURF4, TAOK2, TBC1D9B, TG, TGOLN2,
TJP2, TMBIM1, TMEM127, TMEM129, TMEM259, TMEM37, TMEM63B, TMT1A, TNS3, TPCN1, TPO, TSC2, TSHR, U2AF2, UPF1, USF2, USP19, VAV2, WDTC1, ZC3H7B, ZDHHC5, ZNF664, ZNF768, ZNF865, ZSWIM8
